Gene set: GOBP_RESPONSE_TO_THYROXINE
Species: Homo sapiens
Database: MSigDB 2026.2.Hs, GO biological process
Description: response to thyroxine
Exact source: GO:0097068

Members (5):
HSPA9, GCLM, F7, TOMM70, GCLC
